Gene set: PMC8329233-41598 2021 95122 MOESM10 ESM.xlsx-Periphery - Late VS Normal-Periphery Late AMD VS Normal Down-Regulated Genes Retained For Pathway Analysis
Species: Homo sapiens
Database: Enrichr library Rummagene signatures
Study: PMC8329233
Set type: gene sets mined from supplementary tables of open-access papers
Resource: https://rummagene.com/

Labelled down (81):
- BLM (BLM RecQ like helicase)
- PNKP (polynucleotide kinase 3'-phosphatase)
- ARHGEF16 (Rho guanine nucleotide exchange factor 16)
- PDIA2 (protein disulfide isomerase family A member 2)
- WDR90 (WD repeat domain 90)
- DDIT3 (DNA damage inducible transcript 3)
- RIBC1 (RIB43A domain with coiled-coils 1)
- ATF4 (activating transcription factor 4)
- COL5A3 (collagen type V alpha 3 chain)
- PKD1 (polycystin 1, transient receptor potential channel interacting)
- DNAAF1 (dynein axonemal assembly factor 1)
- CRH (corticotropin releasing hormone)
- COL9A1 (collagen type IX alpha 1 chain)
- FBXW9 (F-box and WD repeat domain containing 9)
- MAPK11 (mitogen-activated protein kinase 11)
- ATP6V1B1 (ATPase H+ transporting V1 subunit B1)
- MMP23B (matrix metallopeptidase 23B)
- RHPN1 (rhophilin Rho GTPase binding protein 1)
- OFD1 (OFD1 centriole and centriolar satellite protein)
- MYO9B (myosin IXB)
- EME2 (essential meiotic structure-specific endonuclease subunit 2)
- CYB5R2 (cytochrome b5 reductase 2)
- PKHD1 (PKHD1 ciliary IPT domain containing fibrocystin/polyductin)
- UBAP1L (ubiquitin associated protein 1 like)
- MYO19 (myosin XIX)
- CABP2 (calcium binding protein 2)
- XRRA1 (X-ray radiation resistance associated 1)
- PCSK4 (proprotein convertase subtilisin/kexin type 4)
- HDC (histidine decarboxylase)
- NRL (neural retina leucine zipper)
- ITGA2B (integrin subunit alpha 2b)
- RHOT2 (ras homolog family member T2)
- TUBGCP6 (tubulin gamma complex component 6)
- GIPR (gastric inhibitory polypeptide receptor)
- ENGASE (endo-beta-N-acetylglucosaminidase)
- PKMYT1 (protein kinase, membrane associated tyrosine/threonine 1)
- MAN2C1 (mannosidase alpha class 2C member 1)
- HPX (hemopexin)
- LENG8 (leukocyte receptor cluster member 8)
- LMBR1L (limb development membrane protein 1 like)
- PRL (prolactin)
- UNC119 (unc-119 lipid binding chaperone)
- ODAD1 (outer dynein arm docking complex subunit 1)
- U2AF1L4 (U2 small nuclear RNA auxiliary factor 1 like 4)
- CROCC (ciliary rootlet coiled-coil, rootletin)
- ATP4A (ATPase H+/K+ transporting subunit alpha)
- XRCC3 (X-ray repair cross complementing 3)
- RGS11 (regulator of G protein signaling 11)
- SPATA7 (spermatogenesis associated 7)
- BAIAP2L2 (BAR/IMD domain containing adaptor protein 2 like 2)
- AP1G2 (adaptor related protein complex 1 subunit gamma 2)
- IZUMO4 (IZUMO family member 4)
- CEP164 (centrosomal protein 164)
- RAD51AP1 (RAD51 associated protein 1)
- SPTBN5 (spectrin beta, non-erythrocytic 5)
- QPCTL (glutaminyl-peptide cyclotransferase like)
- RAD9A (RAD9 checkpoint clamp component A)
- LLGL2 (LLGL scribble cell polarity complex component 2)
- CLDND2 (claudin domain containing 2)
- SCTR (secretin receptor)
- EVL (Enah/Vasp-like)
- SNRNP70 (small nuclear ribonucleoprotein U1 subunit 70)
- ULK3 (unc-51 like kinase 3)
- PITPNM3 (PITPNM family member 3)
- IFT20 (intraflagellar transport 20)
- ROM1 (retinal outer segment membrane protein 1)
- PRCD (photoreceptor disc component)
- DDC (dopa decarboxylase)
- IGDCC3 (immunoglobulin superfamily DCC subclass member 3)
- OVCH2 (ovochymase 2)
- SFI1 (SFI1 centrin binding protein)
- CCDC57 (coiled-coil domain containing 57)
- SPSB2 (splA/ryanodine receptor domain and SOCS box containing 2)
- CHMP6 (charged multivesicular body protein 6)
- NOXA1 (NADPH oxidase activator 1)
- NEIL1 (nei like DNA glycosylase 1)
- SRSF5 (serine and arginine rich splicing factor 5)
- CHTF18 (chromosome transmission fidelity factor 18)
- NOXO1 (NADPH oxidase organizer 1)
- ELMO3 (engulfment and cell motility 3)
- NR2E3 (nuclear receptor subfamily 2 group E member 3)
